regulation of protein localization to nucleus
Homo sapiens, Harmonizome dataset GO Biological Process Annotations 2023

Any process that modulates the frequency, rate or extent of protein localization to nucleus. (Gene Ontology, GO_1900180)

Link: http://amigo.geneontology.org/amigo/term/GO_1900180
Set type: biological process
Association: gene-biological process associations from curated gene annotations
Measurement: association by literature curation

Genes (53):
- AKT1 (AKT serine/threonine kinase 1)
- ATP13A2 (ATPase cation transporting 13A2)
- BMP4 (bone morphogenetic protein 4)
- BYSL (bystin like)
- CARD10 (caspase recruitment domain family member 10)
- CDK1 (cyclin dependent kinase 1)
- CDK5RAP3 (CDK5 regulatory subunit associated protein 3)
- CREBBP (CREB binding lysine acetyltransferase)
- CTNNA1 (catenin alpha 1)
- DTX3L (deltex E3 ubiquitin ligase 3L)
- EIF2AK3 (eukaryotic translation initiation factor 2 alpha kinase 3)
- F2 (coagulation factor II, thrombin)
- FERMT2 (FERM domain containing kindlin 2)
- FLCN (folliculin)
- GLUL (glutamate-ammonia ligase)
- GSK3B (glycogen synthase kinase 3 beta)
- ILRUN (inflammation and lipid regulator with UBA-like and NBR1-like domains)
- INS (insulin)
- JAK1 (Janus kinase 1)
- KAT7 (lysine acetyltransferase 7)
- LAMTOR5 (late endosomal/lysosomal adaptor, MAPK and MTOR activator 5)
- LATS1 (large tumor suppressor kinase 1)
- LATS2 (large tumor suppressor kinase 2)
- LIF (LIF interleukin 6 family cytokine)
- LILRB4 (leukocyte immunoglobulin like receptor B4)
- LIMK2 (LIM domain kinase 2)
- MFHAS1 (multifunctional ROCO family signaling regulator 1)
- MTOR (mechanistic target of rapamycin kinase)
- NGFR (nerve growth factor receptor)
- NVL (nuclear VCP like)
- ORMDL3 (ORMDL sphingolipid biosynthesis regulator 3)
- OTUD7B (OTU deubiquitinase 7B)
- PARK7 (Parkinsonism associated deglycase)
- PARP9 (poly(ADP-ribose) polymerase family member 9)
- PIN1 (peptidylprolyl cis/trans isomerase, NIMA-interacting 1)
- PLK1 (polo like kinase 1)
- PPP3CB (protein phosphatase 3 catalytic subunit beta)
- PYHIN1 (pyrin and HIN domain family member 1)
- SESN2 (sestrin 2)
- SHH (sonic hedgehog signaling molecule)
- SIN3A (SIN3 transcription regulator family member A)
- SUMO3 (small ubiquitin like modifier 3)
- SUMO4 (small ubiquitin like modifier 4)
- TCF7L2 (transcription factor 7 like 2)
- TESK1 (testis associated actin remodelling kinase 1)
- TFRC (transferrin receptor)
- TGFB1 (transforming growth factor beta 1)
- TPR (translocated promoter region, nuclear basket protein)
- TRIM40 (tripartite motif containing 40)
- TYK2 (tyrosine kinase 2)
- WWTR1 (WW domain containing transcription regulator 1)
- YAP1 (Yes1 associated transcriptional regulator)
- YWHAZ (tyrosine 3-monooxygenase/tryptophan 5-monooxygenase activation protein zeta)
